MYNN (Homo sapiens): relations recorded in curated interaction databases

MYNN interacts with ANP32B (IntAct/BioGRID) [PMID 32296183]; APP (IntAct) [PMID 31413325, 35914814]; CALR (IntAct) [PMID 32814053]; CCL1 (IntAct) [PMID 33179750]; CD6 (BioGRID) [PMID 33961781]; CDH1 (IntAct) [PMID 32814053]; CDK5R1 (IntAct) [PMID 32814053]; CHD4 (IntAct/BioGRID) [PMID 30021884]; COPS5 (IntAct/BioGRID) [PMID 21145461]; CUL3 (BioGRID) [PMID 25011449]; DLST (IntAct) [PMID 32814053]; DMWD (IntAct) [PMID 32814053]; ELAVL1 (BioGRID) [PMID 19322201]; FDXACB1 (IntAct/BioGRID) [PMID 32296183]; GRN (IntAct) [PMID 32814053]; JPH3 (IntAct) [PMID 32814053]; KIF1B (IntAct) [PMID 32814053]; NEK7 (IntAct) [PMID 32814053]; NOTCH2 (BioGRID) [PMID 33961781]; PAK1 (IntAct/BioGRID) [PMID 20936779]; PRKN (IntAct) [PMID 32814053]; SERPINH1 (IntAct) [PMID 32814053]; TGFBR2 (IntAct) [PMID 32814053]; USP7 (BioGRID) [PMID 25925205].